regulation of pH
Gallus gallus, Gene Ontology annotations

Any process involved in the maintenance of an internal equilibrium of hydrogen ions, thereby modulating the internal pH, within an organism or cell.

Identifier: GO:0006885
Synonyms: hydrogen ion homeostasis
Parent terms: is a monoatomic cation homeostasis; is a biological regulation
Child terms with annotated genes: pH reduction (1); regulation of intracellular pH (60)
Aspect: biological process
Evidence codes: IEA electronic annotation

Genes annotated directly: involved in, IEA (12):
ATP6V0A4, LOC422276, PDK4, SLC9A1, SLC9A2, SLC9A3, SLC9A4, SLC9A5, SLC9A6, SLC9A7, SLC9A8, SLC9A9

Further genes annotated to more specific terms (50):
A0A8V0Y3Y6 A0A8V0ZVA9 ATP5B ATP6AP1 ATP6AP1L ATP6AP2 ATP6V0A1 ATP6V0A2 ATP6V0D1 ATP6V0D2 ATP6V1B2 ATP6V1D ATP6V1H CA2 CFTR CHP1 CLN5 CLN6 GPHRB HVCN1 LAMP1 LAMP2 OCA2 PPT1 RAB20
RAB38 RAB39A RAB7A ROGDI SLC26A3 SLC26A6 SLC45A2 SLC4A1 SLC4A10 SLC4A2 SLC4A3 SLC4A5 SLC4A7 SLC4A8 SLC4A9 SLC7A11 TCIRG1 TM9SF4 TMEM175 TMEM199 TMEM87B TMEM9 TPCN2 UBE3A VMA21
